Set: pp1c
Species: Homo sapiens
Database: Harmonizome dataset GeneRIF Biological Term Annotations
Set type: biological term
Association: gene-biological term associations from literature-supported statements describing functions of genes
Measurement: association by literature curation

Genes (10):
PPP1R16B, PPP1CB, TP53BP2, PPP1R13L, LMTK2, PPP1R13B, PPP1CC, EIF2AK2, PPP1CA, PPP1R2
